methylphenidate
Homo sapiens, Harmonizome dataset GeneRIF Biological Term Annotations

A racemate comprising equimolar amounts of the two threo isomers of methyl phenyl(piperidin-2-yl)acetate. A central stimulant and indirect-acting sympathomimetic, is used (generally as the hydrochloride salt) in the treatment of hyperactivity disorders in children and for the treatment of narcolepsy. (Chemical Entities of Biological Interest Ontology, CHEBI_6887)

Set type: biological term
Association: gene-biological term associations from literature-supported statements describing functions of genes
Measurement: association by literature curation

Genes (9):
NTF3 TPH2 CHRNA4 DRD4 SLC6A3 CES1 SLC6A4 COMT ADRA2A
